Organism: Homo sapiens
Source: Probes & Drugs

Targets (4):
- ATP1A1 (ATPase Na+/K+ transporting subunit alpha 1): binding agent
- KCNH2 (potassium voltage-gated channel subfamily H member 2): biochemical pActivity 6.42
- RORC (RAR related orphan receptor C): biochemical pActivity 4.7
- FFP: biochemical pActivity 4.36

Compound: LUMEFANTRINE
